PMC4496176-oncotarget-06-8687-s003.xls-prostate Down-Regulated-00512 Mucin Type O-Glycan Biosynthesis 33
Homo sapiens, Enrichr library Rummagene signatures

Study: PMC4496176
Set type: gene sets mined from supplementary tables of open-access papers
Resource: https://rummagene.com/

Labelled down (18):
ETS1 HOXA3 KLF12 NKX3-1 PATZ1 PAX2 PAX3 PBX1 POU1F1 POU3F2 SPZ1 SREBF1 SRY STAT6 TBP TBX5 VDR ZIC3
